bile acid secretion
Bos taurus, Gene Ontology annotations

The regulated release of bile acid, composed of any of a group of steroid carboxylic acids occurring in bile, by a cell or a tissue.

Identifier: GO:0032782
Parent terms: is a monocarboxylic acid transport; is a acid secretion
Aspect: biological process
Evidence codes: IBA biological aspect of ancestor; IEA electronic annotation; ISS sequence or structural similarity

Genes annotated directly (3):
- NHERF1 (NHERF family PDZ scaffold protein 1): involved in, ISS; IEA
- SLC51A (solute carrier family 51 member A): involved in, IEA
- SLC51B (SLC51 subunit beta): involved in, IBA; IEA
